# maternal placenta development (GO:0001893)

Organism: Homo sapiens
Source: miEAA, GO Annotations indirect mature

microRNAs (41):
hsa-miR-125a-5p, hsa-miR-125b-5p, hsa-miR-127-5p, hsa-miR-1277-5p, hsa-miR-142-5p, hsa-miR-143-3p, hsa-miR-1468-3p, hsa-miR-186-5p, hsa-miR-190a-3p, hsa-miR-192-5p, hsa-miR-19a-3p, hsa-miR-19b-3p, hsa-miR-222-3p, hsa-miR-3161, hsa-miR-331-3p, hsa-miR-3611, hsa-miR-3657, hsa-miR-383-3p, hsa-miR-410-3p, hsa-miR-4319, hsa-miR-4324, hsa-miR-4669, hsa-miR-4708-5p, hsa-miR-4709-3p, hsa-miR-4770,
hsa-miR-5011-5p, hsa-miR-548aj-5p, hsa-miR-548aw, hsa-miR-548f-5p, hsa-miR-548g-5p, hsa-miR-548x-5p, hsa-miR-5590-3p, hsa-miR-574-5p, hsa-miR-576-3p, hsa-miR-599, hsa-miR-6088, hsa-miR-6505-5p, hsa-miR-6801-3p, hsa-miR-6810-3p, hsa-miR-6867-5p, hsa-miR-7843-3p
